Organism: Homo sapiens
Source: Harmonizome dataset Kinase Library Serine Threonine Kinome Atlas
Set type: kinase
Association: substrate-kinase associations from high-thorughput phosphoproteomics data
Measurement: protein phosphorylation by PSPA

Genes (100):
- TJP2 (tight junction protein 2)
- IDH2 (isocitrate dehydrogenase (NADP(+)) 2)
- IDH1 (isocitrate dehydrogenase (NADP(+)) 1)
- SACK1H (scaffolding CK1 anchoring protein H)
- NPM3 (nucleophosmin/nucleoplasmin 3)
- EGFR (epidermal growth factor receptor)
- TNRC6B (trinucleotide repeat containing adaptor 6B)
- FGD3 (FYVE, RhoGEF and PH domain containing 3)
- VTN (vitronectin)
- PLEK (pleckstrin)
- ELF1 (E74 like ETS transcription factor 1)
- NCF4 (neutrophil cytosolic factor 4)
- APTX (aprataxin)
- ORAI1 (ORAI calcium release-activated calcium modulator 1)
- TRA2B (transformer 2 beta homolog)
- IRS4 (insulin receptor substrate 4)
- ARHGEF11 (Rho guanine nucleotide exchange factor 11)
- SCAF1 (SR-related CTD associated factor 1)
- ALYREF (Aly/REF export factor)
- VRK1 (VRK serine/threonine kinase 1)
- VRK2 (VRK serine/threonine kinase 2)
- CCDC85C (coiled-coil domain containing 85C)
- CORO1A (coronin 1A)
- ACIN1 (apoptotic chromatin condensation inducer 1)
- HABP4 (hyaluronan binding protein 4)
- SRSF4 (serine and arginine rich splicing factor 4)
- MSX2 (msh homeobox 2)
- NHSL1 (NHS like 1)
- EAPP (E2F associated phosphoprotein)
- CDKN2A (cyclin dependent kinase inhibitor 2A)
- FRK (fyn related Src family tyrosine kinase)
- SFPQ (splicing factor proline and glutamine rich)
- SELL (selectin L)
- MYH9 (myosin heavy chain 9)
- CLDN18 (claudin 18)
- ARVCF (ARVCF delta catenin family member)
- ANKHD1 (ankyrin repeat and KH domain containing 1)
- PA2G4 (proliferation-associated 2G4)
- HSP90AB1 (heat shock protein 90 alpha family class B member 1)
- SRSF7 (serine and arginine rich splicing factor 7)
- SRSF2 (serine and arginine rich splicing factor 2)
- EIF2AK2 (eukaryotic translation initiation factor 2 alpha kinase 2)
- AKAP5 (A-kinase anchoring protein 5)
- DOT1L (DOT1 like histone lysine methyltransferase)
- SHC1 (SHC adaptor protein 1)
- RPS14 (ribosomal protein S14)
- TUBA3E (tubulin alpha 3e)
- TUBA3D (tubulin alpha 3d)
- PTGDR2 (prostaglandin D2 receptor 2)
- SUDS3 (SIN3A corepressor complex component SDS3)
- KDM1A (lysine demethylase 1A)
- NEDD1 (NEDD1 gamma-tubulin ring complex targeting factor)
- DRD2 (dopamine receptor D2)
- RPS6KB2 (ribosomal protein S6 kinase B2)
- PRM2 (protamine 2)
- HOOK2 (hook microtubule tethering protein 2)
- DKC1 (dyskerin pseudouridine synthase 1)
- DAPK3 (death associated protein kinase 3)
- STK10 (serine/threonine kinase 10)
- PNP (purine nucleoside phosphorylase)
- SRRM2 (serine/arginine repetitive matrix 2)
- RASGRP3 (RAS guanyl releasing protein 3)
- KCNN4 (potassium calcium-activated channel subfamily N member 4)
- CARHSP1 (calcium regulated heat stable protein 1)
- FHOD1 (formin homology 2 domain containing 1)
- KCNA5 (potassium voltage-gated channel subfamily A member 5)
- DONSON (DNA replication fork stabilization factor DONSON)
- WDR11 (WD repeat domain 11)
- TUBA1C (tubulin alpha 1c)
- TUBA1B (tubulin alpha 1b)
- TUBA1A (tubulin alpha 1a)
- CYTH3 (cytohesin 3)
- CYTH2 (cytohesin 2)
- CDCA2 (cell division cycle associated 2)
- GNA15 (G protein subunit alpha 15)
- NPAT (nuclear protein, coactivator of histone transcription)
- LTB4R (leukotriene B4 receptor)
- FXYD1 (FXYD domain containing ion transport regulator 1)
- NUMA1 (nuclear mitotic apparatus protein 1)
- FTSJ3 (FtsJ RNA 2'-O-methyltransferase 3)
- MYL9 (myosin light chain 9)
- CHD1L (chromodomain helicase DNA binding protein 1 like)
- CHD1 (chromodomain helicase DNA binding protein 1)
- IL2RA (interleukin 2 receptor subunit alpha)
- PLK1 (polo like kinase 1)
- MAD1L1 (mitotic arrest deficient 1 like 1)
- PAPSS2 (3'-phosphoadenosine 5'-phosphosulfate synthase 2)
- KCNK12 (potassium two pore domain channel subfamily K member 12)
- BRAF (B-Raf proto-oncogene, serine/threonine kinase)
- LMNA (lamin A/C)
- TFAP2A (transcription factor AP-2 alpha)
- NHERF1 (NHERF family PDZ scaffold protein 1)
- MEPCE (methylphosphate capping enzyme)
- PDCD11 (programmed cell death 11)
- DDX5 (DEAD-box helicase 5)
- KCNJ12 (potassium inwardly rectifying channel subfamily J member 12)
- LIMK2 (LIM domain kinase 2)
- DLG1 (discs large MAGUK scaffold protein 1)
- TGM1 (transglutaminase 1)
- TMEM217 (transmembrane protein 217)

Gene list: PKR
eukaryotic translation initiation factor 2-alpha kinase 2. The protein encoded by this gene is a serine/threonine protein kinase that is activated by autophosphorylation after binding to dsRNA. The activated form of the encoded protein can phosphorylate translation initiation factor EIF2S1, which in turn inhibits protein synthesis. This protein is also activated by manganese ions and heparin. Three transcript variants encoding two different isoforms have been found for this gene. [provided by RefSeq, Oct 2011] (NCBI Entrez Gene Database, 5610)
